# erythropoietin-mediated signaling pathway (GO:0038162)

Organism: Mus musculus
Source: miEAA, GO Annotations indirect mature

microRNAs (4):
mmu-miR-193b-3p, mmu-miR-222-3p, mmu-miR-149-5p, mmu-miR-221-3p
